Disease: immunodeficiency 119
Species: Mus musculus
Database: Alliance of Genome Resources disease annotations
Description: A T cell, B cell, and NK cell deficiency that is characterized by the onset of recurrent upper and lower respiratory infections and warts in childhood and that has material basis in homozygous mutation in the ICOSLG gene on chromosome 21q22. Affected individuals are susceptible to chronic DNA-based viral infections, including HPV and HSV.
Identifier: DOID:0061085
Synonyms: IMD119
Parent terms: is a autosomal recessive disease; is a T cell, B cell, and NK cell deficiency
Evidence codes: IEA electronic annotation

Associated genes (1):
- Icosl (icos ligand): implicated via orthology, IEA based on ICOSLG (Hsa)
